Transcription factor: TCF7L2 (transcription factor 7 like 2) (part 1 of 6)
Species: Homo sapiens
Database: UniBind robust binding sites
Method: ChIP-seq peaks with a well-placed motif match, within 1000 bases of a transcription start site; from most of the collection's experiments

Genes with a site, most supported first (14127):
AAAS, PHOSPHO1, FLJ40194, ZNRF3, RPS27, ZNF503-AS2, AC010997.3, ZNF503, SLC25A28, ENSG00000260475, TSPAN8, LGR5, PSMA6, CHD2, MIR3175, NKD1, AXIN2, RAB12, EIF2B4, SNX17, SMIM29, SMIM29-AS1, HINT3, ZNF775, CDK5,
SLC4A2, PSD3, MAGED2, ENSG00000232298, ADK, AP3M1, CUEDC2, TCF7L2, RESF1, ENSG00000255760, NR4A1, LINC02453, TNFRSF19, SMAD3, MC1R, MED1, SRSF1, ENSG00000266086, ENSG00000279069, SUPT4H1, ENSG00000279692, CTIF, ZNF823, HNRNPUL1, NRBP1,
ACVR1C, BAZ2B-AS1, SP5, LINC01124, BCS1L, ZNF142, ZNRF3-AS1, RTCB, LINC03143, ARHGAP31, ZBTB38, SRD5A3, ENSG00000288695, AC123595.2, CSNK1A1, FGF18, PIM1, ZNF451, SH3BGRL2, PEX1, RBM48, CDK6, CDK6-AS1, DUSP4, ZNF703,
GGH, CDC14B, ENSG00000238123, UXT, UXT-AS1, LINC01144, PTGFRN, LOC105371729, SSR2, PPP1R12B, ELK4, IKBKE, MIA3, GUK1, ENSG00000289057, DKK1, PRKG1-AS1, ZWINT, LOC124902546, PANK1, PANK1-AS1, FAM204A, SLC3A2, TMEM123, TMEM123-DT,
YAF2, PPHLN1, DDIT3, MBD6, CCT2, MIR3913-1, MIR3913-2, RAB3IP, BCL2L2, DHRS4L1, SPPL2A, PYGO1, ENSG00000285805, ENSG00000259347, TLE3, UBL7, UBL7-DT, ABHD2, AC013565.3, RABEP2, ZFHX3, SLC2A4, RFFL, NR1D1, TGIF1,
LMAN1, AKT2, ID2-AS1, BAZ2B, MYO1B, MYO1B-AS1, SAMHD1, PFDN4, NELFCD, ENSG00000285091, MYRIP, CPOX, AMOTL2, LOC124909475, TMEM33, ENSG00000249771, RAP1GDS1, ENSG00000289532, LEF1-AS1, NDNF, ENSG00000250344, ZNF827, MYO10, ZSWIM6, ENSG00000288936,
MAST4, ENSG00000229666, AC123595.1, HSPA4, AC113410.4, TCF7, MAML1, SERPINB1, PDIA4, REPIN1, TACC1, EHMT1, ARRDC1-AS1, ZCCHC12, TMEM51, TMEM51-AS1, MYCL, ARNT, CRABP2, POGK, GS1-204I12.4, LOC105371689, MDM4, DUSP10, DISC1,
SUV39H2, ENSG00000272853, KIF5B, Y_RNA, SEC24C, LOC124902453, SORBS1, TRIM8, TMEM41B, CCND1, PAAF1, COA4, ENSG00000245552, FAM76B, CEP57, PRICKLE1, KMT2D, ATF1, SMAGP, OS9, SOCS2, SOCS2-AS1, AMDHD1, CCDC38, CHST11,
GOLGA3, DACH1, LMO7, ZNF219, ISM2, ZNF106, CPPED1, MT1X, ENSG00000259827, MTSS2, IST1, DNAJC7, CALCOCO2, TOM1L1, NOG, SEPTIN9, SLC25A10, DCXR, DCXR-DT, NARF, NARF-AS2, TCF3, TLE6, RAVER1, AC114271.1,
ZNF441, MYO9B, HAUS8, PROSER3, ID2, EPAS1, ATOH8, FMNL2, ATF2, MIR933, AC096649.1, MOB4, AC124861.1, COL18A1, CLASP2, SEC22C, NKTR, SMARCC1, LAMP3, RELL1, SRD5A3-AS1, HELQ, MRPS18C, PDLIM5, LEF1,
ARLN, TMEM192, FBXO8, CEP44, KIF2A, ENSG00000288643, HEXB, ERAP2, FNIP1, ENSG00000273217, ENSG00000279584, CXXC5-AS1, GABRB2, SMIM13, NEDD9, ENSG00000290009, SNRPC, CCND3, TAF8, ZNF292, LOC124901355, SP8, ZNF394, ZKSCAN5, AGFG2,
SNAI2, ENSG00000288761, EEF1D, TIGD5, AK3, APTX, AL356309.2, DIAPH2, AIFM1, AL139234.1, GPR153, MAD2L2, PAQR7, NDC1, LRIG2, LRIG2-DT, RNVU1-2A, TAGLN2, HMCN1, SLC30A1, NEK2, NEK2-DT, LINC02817, LOC124906892, HNRNPH3,
PBLD, GRID1, ACTR1A, BUB3, CHST15, SMPD1, NUP160, INCENP, AP002793.1, NXF1, CCDC82, JRKL, CFAP68, FDXACB1, ENSG00000258529, C2CD2L, H4C16, PLEKHA5, STAT6, LRP1, ENSG00000139323, GALNT4, POC1B-GALNT4, ENSG00000270344, FAM222A,
SUCLA2, NUDT15, CDADC1, ENSG00000288743, LMO7-AS1, ENSG00000214900, AP5M1, EXOC5, SGPP1, MAP3K9-DT, MAP3K9, MIR203A, MIR203B, NSMCE3, MEIS2, ENSG00000288808, LINC01852, ARPP19, MINDY2, MINDY2-DT, PLEKHO2, ENSG00000249240, LRRC49, THAP10, ARID3B,
AKAP13, AC009041.4, JPT2, ZNF688, AC002310.2, KRABD5, TRADD, FBXL8, MNT, METTL16, TXNDC17, KIAA0753, LOC122526780, ZBTB4, ENSG00000181222, TRAF4, AC010761.2, CDK5R1, AP2B1, ETV4, PRR11, SKA2, SMURF2, UBALD2, NOTUM,
TCF4, ENSG00000284490, SMARCA4, SPC24, SWSAP1, AC024575.1, ZNF563, ZNF799, ENSG00000268744, TMEM161A, ZNF567, ENSG00000225975, PHLDB3, OPA3, FUZ, MBOAT2, ENSG00000290023, XPO1, RNU4ATAC, ENSG00000265451, BIN1, CLK1, BMPR2, AC064836.3, PPP1R7,
PASK, SCRT2, ENSG00000270299, DDRGK1, TMX4, ENSG00000229766, RRBP1, RBBP9, MIR3193, SRSF6, ENSG00000288000, ENSG00000226580, ENSG00000289546, BCL2L13, PACSIN2, FBLN1, TTC38, IL17RD, NAA50, DHX15, TMEM165, PAICS, PPID, PDE4D, PDE4D-AS1,
NREP, PWWP2A, ENSG00000253978, EDN1, LINC01623, RNF5, AGPAT1, USP49, LCA5, AL391840.3, MAP3K7, HIVEP2, SASH1, RPS6KA2, ENSG00000244167, FZD9, NAMPT, NAMPT-AS1, TES, ENSG00000279086, LOC105375501, ENSG00000290319, RNY3, CTSB, INTS9,
HMBOX1, WWP1-AS1, TRPS1, PLPP6, PLGRKT, CDKN2A, BRD3OS, XK, ENSG00000236751, NDUFB11, RBM10, IGBP1, RCC2, LINC00339, LINC01635, ENSG00000289694, GRHL3, LINC02800, NCMAP, ENSG00000264443, PPIH, STIL, MTF2, DDX20, LOC101928718,
FALEC, PIP5K1A, S100A10, AL450992.1, SHC1, CKS1B, EFNA1, USF1, ENSG00000289121, OLFML2B, NOS1AP, GORAB, GORAB-AS1, LHX4, LIN9, LINC01132, ENSG00000289377, AKR1E2, MLLT10, ZNF248, ENSG00000236514, ZNF33A, TFAM, COL13A1, NODAL,
TACC2, C10orf88, PNPLA2, LDLRAD3, LARGE2, CKAP5, LRP4-AS1, MTCH2, TKFC, DDB1, LRRC10B, MIR4488, ATG2A, KAT5, NDUFV1, NDUFV1-DT, ENSG00000254699, ALG9, ATP5MG, AP001267.1, ENSG00000285827, BCL9L, CCND2, ENSG00000285901, PHC1,
ERGIC2, SINHCAF, FLJ13224, ABCD2, SLC38A2, SLC38A2-AS1, TMBIM6, PCBP2, HOXC5, MIR615, LRIG3, LRIG3-DT, RPSAP52, TBX3, WSB2, ENSG00000289302, GTF2F2, ING1, NPAS3, RN7SL2, AL627171.1, ENSG00000282885, AL163953.1, PPP2R5E, ENSG00000261242,
SIPA1L1-AS1, MIDEAS, ENSG00000259687, CCDC85C, FAN1, BUB1B, SHF, C2CD4A, HERC1, CLPX, C15orf61, IQCH-AS1, MIR7706, POLG, POLG-DT, VPS33B, VPS33B-DT, AC068831.6, ENSG00000284946, MSRB1, UBN1, GLYR1, CDIPT, CDIPTOSP, AC120114.2,
SIAH1, N4BP1, ENSG00000289119, CDH3, SLC38A8, PRPF8, AC130343.2, IKZF3, LOC105371773, P3H4, FKBP10, PSMC3IP, AC067852.5, ACBD4, HEXIM2, ENSG00000224505, JMJD6, METTL23, APCDD1, INO80C, ENSG00000267140, ENSG00000289891, MALT1, MALT1-AS1, CYB5A,
AC090398.2, FBXL12, UBL5, ZNF443, ENSG00000268870, RFX1, AC022098.4, ZNF829, ZNF568, ZNF428, ZNF787, ZNF324, YWHAQ, GREB1, AC104695.4, BIRC6, RASGRP3, CALM2, ENSG00000273269, CCDC88A, EHBP1-AS1, AC012368.1, PCBP1-AS1, PCBP1, RTKN,
DOK1, TMEM177, SP9, GULP1, NRP2, DGKD, AC013726.1, MAB21L4, LINC00652, LCDR, MAFB, AURKA, CSTF1, COL9A3, OGG1, ANKRD28, KBTBD8, AC020655.1, ENSG00000184220, ENSG00000239828, LOC105374088, SOX14, AC061708.1, ENSG00000287899, ST6GAL1,
FRAS1, BMP2K, COPS4, HSD17B11, RPL34, RPL34-DT, TBC1D9, ENSG00000273472, CDKN2AIP, IRF2, IRF2-DT, AC099343.4, NUP155, EGFLAM, DCP2, SH3RF2, GRXCR2, CPEB4, RNF44, DSP-AS1, ATAT1, NUDT3, CLPSL2, SCIRT, CDC5L,
DST, CEP43, Z94721.1, ENSG00000272980, Z94721.3, RP9P, GTF2IRD1, ANKIB1, KRIT1, ENSG00000285953, ENSG00000289027, PPP1R9A, CCDC71L, FAM3C, EZH2, KCNH2, AC018398.1, FDFT1, AC069185.1, ENSG00000285601, AC124067.4, AC083843.2, ENSG00000289405, SMARCA2, CDKN2B-AS1,
AL449423.1, HSDL2, MEGF9, LRSAM1, RPL12, MSL3, RPS6KA3, MAOB, HDAC8, ENSG00000285547, RBM41, UTP14A, SLC25A14, EPHA2, ENSG00000227959, UBXN10, PLA2G2C, TENT5B, ZYG11A, ECHDC2, MAGOH, MAGOH-DT, JAK1, ENSG00000288804, LRRIQ3,
FPGT, FPGT-TNNI3K, ST6GALNAC3, SAMD13, FNBP1L, ABCD3, AC118469.2, RWDD3, RWDD3-DT, PRPF38B, ENSG00000290126, SARS1, TRIM33, AIM2, PHLDA3, YOD1, GPR137B, GATA3-AS1, SNORD3J, AC012560.1, ZMIZ1-AS1, DNMBP, ENSG00000166272, ENSG00000290957, PIK3C2A,
KBTBD4, NDUFS3, CTNND1, LPXN, RN7SKP192, SNX15, MIR3165, EMSY, EMSY-DT, NCAM1, CENATAC, DCPS, TIRAP-AS1, EPS8, SLC61A1, NAP1L1, ENSG00000257512, SPRING1, RNFT2, ENSG00000279650, COL4A2, COL4A1, AJUBA, ENSG00000258457, ENSG00000259132,
TINF2, ENSG00000289979, NFATC4, SRP54, TMEM260, MIDEAS-AS1, FLVCR2, AC009396.2, FLRT2-AS1, BDKRB2, ENSG00000258691, AL132801.1, CRIP2, TJP1, AC022613.2, KLF13, FMN1, CDIN1, RFX7, IGDCC3, LOC646665, LOC100420930, ENSG00000187812, ENSG00000291009, UBE2Q2,
ENSG00000261303, ENSG00000259275, TTC23, LRRC28, TBX6, FBRS, RBL2, CMC2, CENPN, ENSG00000286221, ENSG00000260498, ENSG00000288993, NEK8, AC010761.6, TMEM98, CDK12, EIF1, MPP2, PLCD3, ENSG00000267278, HOXB4, MIR10A, PRAC2, MIR3185, ENSG00000277542,
MSI2, ENSG00000290039, RAD51C, TEX14, IGBP1C, ENSG00000265342, TBCD, GAPLINC, GNAL, GATA6-AS1, SMAD7, CIRBP, MPND, TPM4, TSSK6, NDUFA13, ENSG00000258674, ZNF790, TIMM50, DEDD2, ZNF526, ENSG00000279407, PPP5C, ENSG00000279161, ENSG00000267335,
CGB1, ZNF615, ZNF320, ZNF211, RPS5, MIR4754, ENSG00000236008, AC023137.1, DNAJC27, DNAJC27-AS1, OTX1, APLF, FBXO48, TMEM127, LIMS1, CKAP2L, AC104088.3, CIRSR, SCRN3, DUSP19, CASP8, KLF7, MIR7845, SCLY, PANK2,
ENSG00000229539, SNX5, MGME1, DTD1, SPAG4, NDRG3, C20orf204, MIR99AHG, PEX26, AC016027.1, ENSG00000288683, YDJC, SNRPD3, GUCD1, GGT1, ACO2, PHF5A, TBC1D22A, CRELD1, RBSN, ENSG00000289750, ZNF589, PLXNB1, GPX1, NFKBIZ,
ACP3, SLC25A36, DIPK2A, WWTR1, WWTR1-AS1, TIPARP, PRKCI, EIF5A2, SOX2-OT, EPHB3, SH3BP2, RBPJ, WDR19, ENSG00000249207, N4BP2, ENSG00000205794, SHISA3, NKX6-1, ARHGAP24, NFKB1, ANK2, TRAM1L1, CLCN3, DAP, DAP-DT,
NDUFS4, AK6, RAD17, TAF9, MAP1B, ENSG00000285804, ARRDC3-AS1, SRP19, MATR3, CCNG1, ENSG00000254186, ENSG00000230438, LOC105374971, H3C4, ZSCAN23, AL645939.4, AL645939.5, ENSG00000204422, LY6G6D, ENSG00000255552, ZFAND3-DT, CNPY3, ENSG00000287825, KIAA1586, ENSG00000279659,
MICAL1, PKIB, PTPRK, ENSG00000289190, UTRN, RMND1, DCPH1, LOC115308161, TMEM181, LOC124901457, TBXT, LNCDAT, LINC01558, PDGFA-DT, ACTB, GIRGL, FAM221A, AC006026.3, PLEKHA8, COL1A2, CNTNAP2, CNPY1, LZTS1, BRF2, CHMP4C,
DECR1, AC084346.1, TNFRSF11B, KHDRBS3, AC040914.1, SACK1H, IQANK1, MIR4664, KANK1, PUM3, ENSG00000289552, C9orf72, ABHD17B, PCSK5, HNRNPK, RNF20, PGAP4, KLF4, ENSG00000236643, MIR3154, GOLGA2, SWI5, TRUB2, COQ4, LOC124900275,
ASS1, NTNG2, STS, MID1, XKRX, TCEAL1, CUL4B, MCTS1, LAGE3, TXLNGY, DISP3, UBR4, EMC1-AS1, EIF4G3, LINC02596, CHMP1AP1, SLC2A1, SLC2A1-DT, LOC107984948, ENSG00000230953, USP1, CACHD1, TTLL7, ENSG00000267561, BCAR3,
CDC14A, AL356488.2, SCARNA2, AL450468.2, C1orf56, SELENBP1, ENSG00000238279, MIR9-1HG, ETV3, FAM78B, RPS17P6, CD247, AL359962.3, GLUL, ZNF281, NAV1, PPFIA4, CD55, RRP15, DEGS1, CNIH4, MIXL1, PARP1, ZMYND11, ENSG00000289994,
AL390294.1, ARL5B, PARD3, ENSG00000226386, CREM, BMS1, PRKG1, CDK1, TACR2, PALD1, DNAJC9, DNAJC9-AS1, BMS1P4-AGAP5, GLUD1P3, BMS1P4, ENSG00000290737, AL583852.1, CCSER2, PTEN, RPP30, HELLS, OLMALINC, ENSG00000289301, NT5C2, MXI1,
AL360182.2, AFAP1L2, TRUB1, VENTX, EIF4G2, LOC101928053, LOC124902629, ENSG00000289919, PLEKHA7, ABTB2, PDHX, APIP, HSD17B12, AMBRA1, CSTPP1, ENSG00000255139, PPP2R5B, CAPN1, CAPN1-AS1, TALAM1, ALG8, KCTD21-AS1, MRE11, ANKRD49, YAP1,
PPP2R1B, ENSG00000289553, SNX19, PTMS, USP5, ETV6, ETNK1, ETNK1-DT, AC087239.1, ENSG00000289928, DENND5B, LINC02963, LOC124902923, TUBA1C, ENSG00000258101, COX14, AC074032.1, SLC11A2, KRT8, SCAT2, NFE2, CTDSP2, MIRLET7IHG, AC048341.2, HELB,
SLC6A15, ANKRD13A, ENSG00000280426, VHRT, SH2B3, LINC02418, AC055717.2, RPL21, ENSG00000234772, ENSG00000275294, MEDAG, DCLK1, ENSG00000289852, FNDC3A, AL161421.1, AL442067.1, AL359436.1, UPF3A, PIP4P1, PNP, CHD8, DMAC2L, GNPNAT1, GNPNAT1-DT, CDKN3,
ENSG00000289290, ENSG00000258623, LOC107984709, RBM25, ENSG00000289918, CEP128, ZNF839, KNL1, AP4E1, ENSG00000273674, TMOD3, MYO5A, ENSG00000240163, USP3, SNX1, CIAO2A, CSNK1G1, RNU5A-1, DENND4A, ANP32A, DET1, ENSG00000173867, SV2B, AC127520.1, NR2F2-AS1,
RN7SL484P, ENSG00000259655, TEDC2, ENSG00000260874, ENSG00000289222, RBBP6, SGF29, AC020765.2, QPRT, ALDOA, AC093512.1, ZNF689, ENSG00000289491, ENSG00000260148, AC009148.1, GAN, ENSG00000289067, WDR81, MIR22HG, MYBBP1A, PELP1, RPS12P29, PELP1-DT, YBX2, TP53,
USP22, SLFN12, ARHGAP23, KRT19, ENSG00000267166, AC007993.2, TMUB2, ASB16-AS1, FZD2, CCDC43, ENSG00000279879, PHB1, H1-9P, GDPD1, RNU6-450P, TANC2, AC005972.3, DDX5, GNA13, PRKAR1A, GRB2, FBF1, LOC105274304, ACTG1, CSNK1D,
ENSG00000287737, MTCL1, GATA6, LAMA3, ATP8B1-AS1, AC090409.1, PTGR3, LOC107985177, ZNF516, ZNF516-DT, BSG, ENSG00000267751, DPP9, DUS3L, AC010336.3, CD320, PDE4A, KCTD15, LINC00665, ITPKC, COQ8B, NKPD1, PPP1R13L, VASP, SYNGR4,
TMEM143, FTL, TAF1B, NBAS, YPEL5, SPAST, CYP1B1-AS1, LOC107985876, PUS10, PEX13, PELI1, LMAN2L, AC092675.1, EPB41L5, WDR33, SMPD4, MZT2B, LYPD1, CDCA7, NFE2L2, AC079305.1, ENSG00000234595, HECW2-AS1, C2orf69, LOC101927687,
ORC2, ENSG00000183308, IDH1, CNOT9, MSL3P1, ENSG00000279809, UBE2F, UBE2F-SCLY, HDLBP, SLC52A3, PDYN-AS1, STK35, NOP56, MIR1292, SNAP25, SNAP25-AS1, BPIFA4P, PLCG1, PLCG1-AS1, TP53RK, ENSG00000271784, LOC100131496, AL161937.1, LINC01275, TSHZ2,
PPDPF, LINC01549, CXADR, PRODHLP, ENSG00000289489, ENSG00000287236, MRTFA, NUP50, NUP50-DT, ITPR1, ITPR1-DT, HRH1, MKRN2, RPL15, NKIRAS1, ENSG00000265028, ENSG00000272554, LZTFL1, RBM6, GNAI2, GNL3, PBRM1, SLMAP, PTPRG, NECTIN3,
ENSG00000242242, PHLDB2, AC117509.1, TAGLN3, ZBTB20, AC026341.1, ANAPC13, CEP63, ENSG00000288700, ENSG00000289086, LINC00886, RPL22L1, PLD1, ZNF639, B3GNT5, ENSG00000225742, TMEM128, ENSG00000289032, STX18, STX18-AS1, STIM2, ENSG00000288940, AC098680.2, ANTXR2, LIN54,
CDS1, AFF1, ENSG00000284968, HERC6, TET2, GSTCD, INTS12, ENSG00000251526, JADE1, RPS3A, ENSG00000289179, MARCHF6, MARCHF6-DT, ARL15, ENSG00000288957, CENPH, ENSG00000280187, TNPO1, ENSG00000249085, NSA2, GFM2, FAM169A, F2RL1, ENSG00000289924, AP3B1,
ARSB, LUCAT1, NR2F1, RGMB, MACIR, PDLIM4, TCERG1, SH3TC2, MIR584, SH3TC2-DT, ARHGEF37, HAND1, CCNJL, BOD1, ENSG00000250256, HNRNPH1, MIR4638, PHACTR1, E2F3, H4C3, H4C5, ZNF322, ZNF391, ZNF184, AL021918.5,
GTF2H4, ENSG00000288473, CSNK2B, GPANK1, ENSG00000263020, ENSG00000225914, HSD17B8, MAPK14, ZFAND3, SLC29A1, LINC01564, ENSG00000231441, BEND6, USP45, GRIK2, PRDM1, ASF1A, PHACTR2, TNRC18, ENSG00000290091, LOC105375170, ITGB8, ENSG00000253552, HOXA10, HOXA11-AS,
EVX1, EVX1-AS, ENSG00000227014, LSM5, KBTBD2, ENSG00000290065, FASTKD4, CHCHD2, ENSG00000289059, SEMA3C, MOSPD3, SYPL1, HBP1, IFRD1, FOXP2, ENSG00000004866, ENSG00000241456, AC008060.2, MNX1, ENSG00000243479, ASAH1, ENSG00000245281, LOC105379321, EXTL3, ENSG00000247134,
TTI2, SNORD13, LETM2, ANK1, LYN, ZBTB10, NDUFAF6, LAPTM4B, ENSG00000253320, SYBU, EIF3H, TMEM65, LOC124902022, CYRIB, CHRAC1, LY6S-AS1, GLDC, SNAPC3, PTCH1, TMOD1, GOLGA1, NTMT1, TTF1, NRARP, MIR7114,
ARSD, AP1S2, ENSG00000289237, PJA1, JPX, ENSG00000274430, ENSG00000276784, UPRT, DACH2, TMSB15B, ENSG00000231728, ENSG00000288597, ZBTB33, LINC02243, FUNDC2, TMEM201, DRAXIN, RNU5E-4P, DNAJC16, SRARP, SZRD1, KDM1A, LIN28A, PIGV, ATP5IF1,
ENSG00000290123, ENSG00000289291, MECR, LINC01778, ENSG00000229167, MARCKSL1, ZMYM1, GRIK3, ATP6V0B, RNU5D-1, RNU5E-6P, TOE1, MUTYH, MMACHC, CCDC163, CMPK1, KTI12, AL445685.1, ENSG00000285839, ITGB3BP, EFCAB7, LRRC40, SRSF11, ANKRD13C, ZRANB2-DT,
LMO4, CDC7, DR1, ENSG00000223745, RBM15, RBM15-AS1, LAMTOR5-AS1, INKA2, INKA2-AS1, ENSG00000226419, AL359915.1, LINC01780, PDZK1, POLR3C, RNF115, BCL9, RPRD2, ZNF687, ZNF687-AS1, LMNA, SLC25A44, GLMP, ARHGEF11, PPOX, ENSG00000290115,
AL592295.4, AL592295.5, RGS5, MGST3, LOC112268276, FIRRM, METTL18, KIFAP3, PRRX1, CACYBP, LOC105371622, LGR6, LEMD1, SLC45A3, CD46, RCOR3, AL356310.1, AC092803.1, AC092803.4, CENPF, KCTD3, BROX, AIDA, EPHX1, ENSG00000275406,
RNA5SP18, LOC124904546, COA6, COA6-AS1, B3GALNT2, HEATR1, MTR, ZBTB18, SH3BP5L, MIR3124, WDR37, AL513303.1, GDI2, AL596094.1, PFKFB3, TRDMT1, ACBD5, AL160291.1, HNRNPF, ARHGAP22, AL138760.1, RTKN2, LRRTM3, ENSG00000289325, SGPL1,
ENSG00000289738, MICU1, ZNF503-AS1, GHITM, ENSG00000272734, AL136982.7, AL138767.1, FGFBP3, CYP26A1, TLL2, SLC68A1, SUFU, CNNM2, LOC107984265, GSTO1, ITPRIP, CCDC186, MIR2110, EMX2, AL513324.1, PRDX3, TIAL1, PSTK, FAM53B, UROS,
PHRF1, PGAP2, PPFIBP2, ZNF143, ZNF143-AS1, COPB1, PSMA1, LRRC4C, ENSG00000255267, MDK, PACSIN3, ZFP91, ENSG00000255073, LINC02739, PATL1, MRPL16, UBXN1, WDR74, RNU2-2, RCOR2, STIP1, ENSG00000288852, ENSG00000289486, MRPL49, FAU,
FAM89B, MAP3K11, MUS81, CFL1, CCDC85B, RBM4, PPP6R3, CCDC83, ENSG00000279742, CTSC, CHORDC1, ENSG00000280367, FUT4, CUL5, AP003307.1, FDX1, IFT46, H2AX, LOC107984399, HSPA8, AP000926.2, ENSG00000289223, ENSG00000289399, GLB1L3, WNT5B,
COPS7A, ENSG00000288814, EMG1, PHB2, ENSG00000290146, LINC02955, FGFR1OP2, PPFIBP1, ENSG00000276058, RPLP2P4, PUS7L, IRAK4, SCAF11, CCNT1, LARP4, RNU6-1273P, ENSG00000241146, ENSG00000289854, AC027287.2, ENSG00000255866, ATXN7L3B, AC025257.1, PHLDA1-AS1, TCP11L2, MIR4472-2,
TESC, ENSG00000258285, SUDS3, LOC124903031, CIT, RNF34, AC084018.2, BCL7A, RILPL2, CHFR, ENSG00000236617, LINC00543, HMGB1, USPL1, FRY, NBEA, ALG5, EXOSC8, ELF1, ENSG00000289878, TPP2, OSGEP, APEX1, SUPT16H, LOC107984643,
ENSG00000256221, SLC7A8, EMC9, AL161663.2, HECTD1, RNU6-7, AL161665.2, ENSG00000151327, MBIP, AL132857.1, ENSG00000289903, NIN, RTRAF, ARMH4, PRKCH, FUT8, ARG2, ACTN1, PSEN1, LINC02288, LINC02314, PPP2R5C, ENSG00000259088, TNFAIP2, CDCA4,
ENSG00000259425, ENSG00000291163, TRIM69, VPS13C, ENSG00000259251, OAZ2, SMAD6, SMAD3-AS1, KIF23, KIF23-AS1, ENSG00000245750, UACA, PKM, STOML1, PML, SCAPER, MEX3B, RAMAC, MESP1, ENSG00000259441, ZNF710-AS1, U7, ZNF774, BLM, CRTC3-AS1,
NR2F2, AL023881.1, MGRN1, EMP2, RPS15A, ARL6IP1, ENSG00000260342, AC138811.1, COQ7, COQ7-DT, ZNF747, ZNF747-DT, ENSG00000261459, ENSG00000279764, CSNK2A2, RN7SL645P, DHX38, TXNL4B, PSMD7-DT, ADAT1, WWOX, C16orf46, ENSG00000245059, MPHOSPH6, ENSG00000261029,
OSGIN1, GSE1, FENDRR, EMC6, TAX1BP3, ZZEF1, CYB5D2, MED31, C17orf100, CHRNB1, WRAP53, VAMP2, UBB, MPRIP, AC104024.4, ALDH3A2, ALDH3A1, SARM1, SPAG5, ENSG00000227543, PROCA1, RPL23A, SNORD42B, NSRP1, AC104984.2,
hsa-mir-423, MIR423, MIR3184, PSMD3, KRTAP3-1, RAB5C, ENSG00000267261, PSME3, RPL27, BRCA1, UBTF, AC003102.1, ENSG00000288877, SPATA32, WNT3, FAM117A, KAT7, CUEDC1, VEZF1, AC015813.1, RNF43, RNVU1-34, TBX4, AC127029.2, CEP95,
KPNA2, TTYH2, MGC16275, AC100791.3, AC110285.5, LRRC45, CENPX, SLC16A3, ENSG00000262001, AP005137.2, ENSG00000267239, KCTD1, MAPRE2, ST8SIA5, ST8SIA5-DT, RPL17-C18orf32, RPL17, MBD1, TXNL1, ENSG00000267146, CNDP2, MADCAM1, ARID3A, TIMM13, ENSG00000288906,
PTPRS, MCOLN1, CERS4, RAB11B, MIR4999, RAB11B-AS1, NFILZ, TNPO2, PRDX2, THSD8, BRD4, LOC124904643, CLEC4OP, ENSG00000288618, FCHO1, ENSG00000273654, KXD1, ZNF43, ENSG00000267662, LSM14A, KMT2B, ALKBH6, ENSG00000248101, LOC101927572, ZNF585A,
ZNF793, ZNF793-AS1, HNRNPL, ZNF780B, ACTMAP, SNRPA, ERCC1, QPCTL, SNRPD2, IGFL4, SPHK2, SLC17A7, SNORD35B, GARIN5A, EMC10, ZNF175, ENSG00000289967, PRKCG, LENG1, AC010327.5, KMT5C, AC020922.4, ZNF587B, TMEM18, TMEM18-DT,
ENSG00000242136, ROCK2, LPIN1, WDCP, LOC105374378, HNRNPLL, GEMIN6, SRBD1, EPCAM, ENSG00000234690, ACYP2, ENSG00000289065, MDH1, WDPCP, LOC105369167, TGFA, MCEE, MPHOSPH10, CYP26B1, EVA1A-AS, LRRTM1, ENSG00000203363, POLR1A, PTCD3, RNU2-63P,
LOC105374852, ENSG00000233105, MGAT4A, GCC2-AS1, TMEM37, UGGT1, ENSG00000289982, ENSG00000232606, ENSG00000287115, ORC4, MBD5, AC079790.1, ACVR1, SLC25A12, ALS2, FAM117B, CARF, WDR12, IDH1-AS1, KANSL1L, AC006994.2, PECR, TMEM169, LINC01963, ENSG00000233143,
LOC124906119, DNPEP, SCG2, CAB39, AL034548.1, ZCCHC3, BMP2, RIN2, MAPRE1, PIGT, ENSG00000289895, UBE2V1, ENSG00000197670, MIR4756, BCAS1, AL357033.3, ATP5PF, TSPEAR, LOC107985532, ENSG00000232515, RHBDD3, EWSR1, AC000035.1, RNF185, MIR3928,
Z82244.1, MFNG, TOMM22, ENSG00000228274, AL031590.1, RBX1, SREBF2, POLDIP3, Z93241.1, RNU12, PHF21B, CERK, TRCR1, TATDN2, ENSG00000272410, ENSG00000289763, TSEN2, ENSG00000228242, ENSG00000290044, BTD, SATB1, SGO1, ENSG00000231304, ZNF621, TCAIM,
AC104187.1, KIF9, SEMA3B, MIR6872, PARP3, RRP9, GLYCTK, CHDH, IL17RB, EOGT, UBA3, CGGBP1, EPHA6, LOC124909397, CEP97, GTPBP8, AC074044.1, ENSG00000288896, CCDC14, RAB7A, TMCC1, CDV3, MRAS, ATP1B3, HLTF,
HLTF-AS1, SSR3, RSRC1, C3orf80, IL12A-AS1, IFT80, SMC4, GOLIM4, AC069243.1, BCL6, ENSG00000289331, ENSG00000290021, ENSG00000234076, CCDC50, MB21D2, RNF168, DLG1, CRMP1, ENSG00000289414, ABLIM2, ENSG00000290015, ATP8A1, CLOCK, CEP135, POLR2B,
RUFY3, NAAA, HNRNPD, ENSG00000272677, BANK1, ENSG00000248161, CENPE, OSTC, SYNPO2, MAD2L1, ENSG00000250938, CCNA2, LOC101927259, C4orf33, SLC7A11, RAB33B, RAB33B-AS1, ENSG00000145391, USP38, USP38-DT, SLC10A7, ENSG00000288998, ARHGAP10, MIR4799, DCLK2,
SH3D19, FBXW7, MIR4453HG, MIR4453, AC093599.1, TRIM2, MND1, DDX60, NEK1, HPF1, ENSG00000198948, HAND2, HAND2-AS1, IRX4, ENSG00000249116, CCT5, ATPSCKMT, C5orf34, AC114956.1, SETD9, AC008937.1, SREK1IP1, CWC27, MTX3, FAM151B,
FAM151B-DT, Metazoa_SRP, MCTP1, CAST, RGMB-AS1, ENSG00000224032, SNORA13, SNCAIP-AS3, ZNF608, ACSL6-AS1, SHROOM1, ENSG00000120709, CDC25C, AC008667.1, FBXO38, HMGXB3, TIGD6, SLC36A1, UBLCP1, ENSG00000288764, HMMR, NUDCD2, NEURL1B, BNIP1, ENSG00000253172,
STC2, LINC01411, ENSG00000251670, MIR4634, GPRIN1, TSPAN17, AC008443.9, TUBB2B, ENSG00000288840, ENSG00000270504, RPS25P7, ENSG00000183674, ENSG00000229401, JARID2, JARID2-AS1, KIF13A, MBOAT1, ENSG00000227803, RIPOR2, LOC101928743, ENSG00000290055, AL021918.3, ZSCAN9, ZSCAN12, NEU1,
BAK1, MAD2L1BP, TNFRSF21, ELOVL5, BAG2, ENSG00000226803, ENSG00000290002, TPBG, ENSG00000286875, TBX18, SYNCRIP, AKIRIN2, MANEA, MANEA-DT, NDUFAF4, TSTD3P, ENSG00000284999, MTRES1, REV3L, TRAF3IP2-AS1, MARCKS, VGLL2, ENSG00000287253, CEP85L, GJA1,
CCN2, LINC01013, TBPL1, LOC128092253, ENSG00000288551, ENSG00000236591, PPIL4, RAET1G, AL627422.2, AL606970.1, ENSG00000226445, TBP, BRAT1, DAGLB, TMEM106B, TMEM196, TOMM7, ENSG00000286703, IGF2BP3, SKAP2, HOXA10-HOXA9, HOXA11, AC005154.4, ENSG00000196295, STARD3NL,
CDK13, ENSG00000259826, DBNL, ENSG00000288746, AUTS2, BAZ1B, RPL7P30, ABCB4, ENSG00000278388, ENSG00000231170, ARPC1A, ENSG00000284292, LOC105375421, FBXL13, ARMC10, IMMP2L, LOC128031837, ENSG00000288640, ENSG00000275359, ENSG00000277583, AASS, ENSG00000234418, SMO, AHCYL2, LUC7L2,
FMC1, FMC1-LUC7L2, AGK, AGK-DT, RNY4, ZNF862, LMBR1, ESYT2, PRAG1, XKR6, DLC1, FGF20, VPS37A, CNOT7, FGF17, GSR, NRG1, ASH2L, KAT6A, ATP6V1H, TGS1, TMEM68, AC068389.1, NKAIN3, OTUD6B,
OTUD6B-AS1, PDP1, TP53INP1, STK3, ANKRD46, YWHAZ, ENSG00000253633, KCNV1, NDUFB9, TATDN1, ENSG00000253438, PCAT2, MYC, AL358976.2, DMRT2, RFX3, ENSG00000232104, ENSG00000288963, MAHAC, LURAP1L-AS1, CCDC171, SAXO1, RRAGA, DENND4C, TZMP1,
NUDT2, KIF24, ATP8B5P, SLC25A51, TMC1, CARNMT1, UBQLN1, UBQLN1-AS1, AL161447.2, SECISBP2, GADD45G, ENSG00000285907, ENSG00000289123, BARX1, BARX1-DT, AOPEP, AL157936.1, AL161729.1, TBC1D2, SMC2, SNX30, SNX30-DT, TNC, RABEPK, IER5L,
RNU6ATAC, CAMSAP1, ENSG00000238058, SNHG7, TMSB4X, CDK16, FTSJ1, PIM2, KDM5C, PHF8, TAF1, ABCB7, PBDC1, ATRX, ENSG00000231643, TCEAL3, MORF4L2, ENSG00000231154, COL4A6, LONRF3, XIAP, PHF6, HCFC1, ENSG00000272438, GNB1,
WRAP73, C1orf174, LINC01134, KCNAB2, ACOT7, HES2, THAP3, EIF2S3P1, RERE, KIF1B, RNU5E-1, AL021155.5, DHRS3, AC254633.1, ENSG00000288927, KAZN, BX284668.6, ENSG00000290122, ALDH4A1, MIR6084, SH2D5, AL663074.1, TEX46, HNRNPR, TCEA3,
CLIC4, MIR4425, ARID1A, ENSG00000290006, SFN, WDTC1, GPR3, PHACTR4, TAF12, AL360012.1, RNU11, YTHDF2, SRSF4, TINAGL1, KHDRBS1, NHSL3, AZIN2, SFPQ, AGO1, MRPS15, ZMPSTE24, ENSG00000259943, ZNF684, NFYC, CITED4,
FOXJ3, HYI, HYI-AS1, OOSP1P1, UROD, HECTD3, TMEM69, TMEM275, CDKN2C, EPS15-AS1, CZIB, CZIB-DT, TCEANC2, TMEM59, MIR4781, MIR4422HG, PLPP3, LOC101926907, HSD52, NFIA, TM2D1, MIER1, GADD45A, AL353771.1, AC092813.2
